# onchocerciasis

Organism: Mus musculus
Source: Alliance of Genome Resources disease annotations
Evidence codes: IEA electronic annotation

A filariasis that involves parasitic infection caused by the nematode Onchocerca volvulus, which is transmitted to humans through the bite of a blackfly of the genus Simulium. The worms spread throughout the body and, when they die, cause intense itching and a strong immune system response that can destroy nearby tissue. The symptoms include pruritus, dermatitis, blindness, onchocercomata (subcutaneous nodules), and lymphadenopathy.

Associated genes (2):
- Il13 (interleukin 13): marker via orthology, IEA based on IL13 (Hsa)
- H2-Aa (histocompatibility 2, class II antigen A, alpha): implicated via orthology, IEA based on HLA-DQA1 (Hsa)

Identifier: DOID:11678
Synonyms: infection by Onchocerca volvulus; Onchocerca volvulus infection; Onchocerciases; volvulosis
Parent terms: is a filariasis; is a Parasitic Skin Diseases
